Organism: Homo sapiens
Source: ChEA3 tissue library, muscle
Content: genes co-expressed with the factor in samples of this tissue

Co-expressed genes (300):
SPDYC, CKMT1B, ZIC5, CRYGD, MNX1, RPS2, NKX2-8, HOXD13, CKMT1A, RADX, RP5-862P8.2, EXO1, HMX2, MAP7D2, CDC7, FOXG1, ZIC2, PRDM13, CDC25A, RFC5, RBM11, NKX2-2, NKX2-1, NMU, PDX1,
RP6-24A23.6, SLAIN1, DMBX1, SFTA3, IRS4, NKX2-4, RNF138, FOXC1, DLX4, FOXB1, GFI1, FANCI, RPS4X, NUP210, AP000936.1, PLAC1, CDT1, USP1, H2BW1, CBY2, RP11-819M15.2, GLA, DHFR, CAMKV, CSNK1E,
FANCD2, NUP62CL, BEX5, MZT1, PYGL, RFC3, MAGEB2, GSTM3P1, DTL, PARP1, KLRG2, ASF1B, AC007919.18, CDC45, NUP205, RNASEH2A, FANCA, GLB1L2, ALG6, HMGN2, SMIM45, E2F6P4, RDM1, BLM, RP11-746P2.3,
UTF1, LBR, TP73, RRM2P3, PRR14, NCAPG2, AGK, SMC1A, CARMIL3, DCLRE1A, PMAIP1, HPRT1, HMX1, EEF1G, HEY1, EN2, E2F2, SCML2, CDC6, FOXRED2, MYBL2, CDK2, MAD2L1, NCAPD3, YWHAE,
RAD54L, HAUS6, ERO1B, GLO1, RFC2, SCML1, NUP133, PRELID1P1, ZBTB33, CALCB, NKRF, HOXD10, LARGE2, PRSS30P, ZWINT, SRP9, BCOR, CD19, DARS2, RPL36A, RRP1B, UPF3B, PCNA, MCM4, SYNGR4,
DUSP9, AC091654.7, SLC27A2, MAPK8IP2, RAB6D, TMEM106C, MYT1, COCH, TIMELESS, RAD51AP1, ANKRD34B, BORA, MCM2, CRYGFP, RHBDL3, RP11-599J14.2, BEND4, MCM3, CDCA5, SP9, TICRR, HDAC1, HMGN1P35, RPL39, ERCC6L,
GRID2IP, SNRPB, EME1, RBBP7, NEMP1, DDX12P, MIS18A, RUMY4, ZIC3, HOXA5, INTS14, DONSON, RP11-889L3.4, RPA2, CASP2, SHISA8, SERBP1, RPL4, FEN1, MAGEB18, FBXO5, ESX1, NUSAP1, SNX10, H1-0,
PPP1R8, GRK6, GPR27, ZCCHC12, POU3F2, GLDC, GPR180, RPL7A, AD000091.3, PRC1, ARF1, PRPS1, RECQL4, ZNF24, MCM10, TROAP, XRCC6, PKMYT1, RBBP4, HMGN1, SEPTIN3, CDK1, SLC35B4, RPRD1A, RRM1,
DDX11, LIG1, RNF40, EMX1, HMGN2P31, CLPSL2, RHOXF1P3, RPSA, SPINK2, NCAPH, GINS1, FANCG, CCT4, TOMM20, ACAD11, PTGES3, RP11-423H2.1, MAP7, PRSS16, POLA2, DSN1, RUMY2, RP11-22B23.1, SASS6, PHGDH,
GPRASP2, MOSPD1, HNRNPA1, FIGNL1, EDARADD, MCM7, CCSAP, CKS1BP3, RPL8, CCDC117, ZBED10P, CNOT6, HBQ1, YARS1, FAM199X, BEX2, BRCA1, ZNF503, GMNN, C1orf35, DEPDC1, PABIR2, CENPH, TAF5L, GEMIN4,
PAX9, P2RX2, ESPL1, HMGN2P6, CENPU, ASNS, SDE2, RAC3, GTPBP3, RFC4, SLC25A35, FMR1, NUCKS1, HOXB9, TCOF1, MMD2, GLS2, CHTF18, JPT2, NCAPH2, HASPIN, C1QBP, DIS3, CDCA7, NEIL3,
UBA2, NUP160, CBS, RUMY1, MTFR2, YTHDF2, POU4F1, RHOV, TUBG1, SLC18B1, RP11-659G9.1, SSRP1, FOXM1, OTX1, PRIM1, TCF19, SMC4, IQGAP3, LMX1B, MDC1, C9orf40, GPR160, TIMCC, THOC3, KIF22

Transcription factor: BARHL2 (BarH like homeobox 2)
